# nitrogen compound metabolic process (part 2 of 2)

Organism: Homo sapiens
Source: Harmonizome dataset GO Biological Process Annotations 2015
Set type: biological process

The chemical reactions and pathways involving organic or inorganic compounds that contain nitrogen, including (but not limited to) nitrogen fixation, nitrification, denitrification, assimilatory/dissimilatory nitrate reduction and the interconversion of nitrogenous organic matter and ammonium. (Gene Ontology, GO_0006807)

Genes, continued:
SUGP2 STAT6 PRKDC ZIM2 ZBTB22 SMARCAL1 MTPAP GNMT INTS7 SGPP2 TDRD5 ZNF133 SERINC5 MMADHC NFX1 ZNF628 LIG4 SEC11A BHLHE23 HMGN5 MESP1 GATC TERF1 EXOSC4 KMT2C
TEAD1 BRDT P4HA2 SLC26A2 ZNF212 SMARCB1 PSMB5 HOXC8 TGIF2LY OAZ2 DCP2 PPP1R8 HDAC5 RPS3 NOXRED1 SLC25A2 ZNF81 RNASEL THOC6 SART1 ADA2 PIAS4 SIX4 PRDX4 TOP2B
MAFA KLF4 ASCC2 ZNF492 SEPSECS CSTF1 STAT4 GEMIN7 CWC15 ST3GAL3 WDR4 RAD51C RAD9B SHOX CARS2 RRM2 DACH2 APEX2 NMNAT1 ALLC SLC25A21 RNF4 ZHX2 LRWD1 HOXB8
RPLP0 ASCL4 ELL2 SHMT1 CDCA5 FOXS1 ZNF732 TENT2 GPHN ZNF883 ZNF554 NR6A1 PSMC5 FOXA3 FOXD4L1 MCM2 ZNF322 ZIM3 APIP USP3 ILF3 HDAC6 POU3F2 GUCY1B1 RBM39
BAZ1B XRCC6 BLVRB URAD LIN9 ADAMTS13 ZNF430 PLPP1 DCTPP1 MCM4 BICD1 DVL2 GBA1 SMG8 NCOA2 PER2 ST8SIA4 TATDN3 BRMS1L ZNF649 ZNF98 TRIM24 PRPF40B ARSL KLHDC3
ARID3B PLA2G4D KLF12 ZNF217 ARID4B PRDM4 ZNF354A ZNF556 ZNF396 PUSL1 VCAM1 ISX HOXC11 SKOR2 NME4 MOCOS QPRT ZSCAN5B PCYOX1L SPZ1 HOXA1 SCML2 ZBTB46 PPP2R1A ZNF285
ZFPM1 LARS2 CREB5 CHST9 PAPSS2 ACAD8 SOX18 PRKAA2 ABT1 RIDA RFC5 CXXC1 PRDM6 NR1D2 U2AF1L4 ITIH2 GLUD1 RARA GCLM ZNF812P DLX5 RARS2 AJUBA CDC14B RBM20
METTL1 CTDP1 NCAPD2 NOL11 FARS2 GLDC ST8SIA6 RDM1 ZNF578 CTSG TFAP2A H2AC25 SRPK2 SDC3 TFAP2C BATF2 HEYL PCBP2 ATXN1L PYCR1 SLIRP COMMD10 RTCA SS18 APOBEC1
ZNF334 HEATR1 CDKN1C MED18 GTF2F2 ZNF14 PRPF39 CDT1 NSMAF KASH5 GUCY1A2 ENPP1 SPATA22 DIO2 KLF1 PSME1 GPER1 ZNF844 INMT SOX10 HACE1 NARS2 ZBTB14 CHD3 PDPK1
GSTM5 PRMT6 PCLAF CHST1 ELOA2 CSNK1G2 SSX3 SAP30 NMRK2 PLPBP BARHL2 ZNF468 SULT4A1 TRPT1 ZNF101 BCL3 ETHE1 RPS15A TPMT EXTL3 ERI1 ZNF7 AGTR2 ASTE1 ASF1A
SULT1B1 TAT DRD3 PARP14 MAMLD1 NSMCE1 SNRPA ARSK KAT2A ASIP LARP6 FOXD3 CIART NGDN COMMD4 ZFX AFMID IRAK1BP1 LUM NCOA1 SNRNP70 TRIP6 CSRNP3 PSMB2 SUOX
ST3GAL4 TUT4 INTS5 SRRM2 ZNF2 RPL13A PARP9 PSMD6 ZEB2 RNH1 HR SMARCA1 SUPT4H1 AXIN1 ATR MED6 FOXJ1 FOSL2 ZNF592 PAXIP1 RGS12 USP28 TARS3 VCAN PEMT
HELB PHF20 NUP98 NHEJ1 H6PD DSE SUPT5H CHEK2 ZNF829 SULT1E1 NDST1 TKT SGSH THTPA DPM1 GEMIN4 KARS1 SLBP ZNF154 HIF3A HTR1A TFDP1 APTX RPUSD3 MBNL1
MYF5 PER3 HOXD8 TRPS1 HOXA7 COPS5 ETV4 MYC CTPS2 IRF2BP2 PTGS2 SIRT7 HDAC8 ZNF534 RECQL5 GSTA5 NCAPH CBLIF EXOSC7 SNUPN MTHFD1L KLF9 ZNF83 DXO MRM1
MND1 ZNF395 TSPO DCP1A CDS1 PAFAH1B1 MGST3 ZNF550 FANCB DIS3L2 ZNF586 RPA1 IARS2 AHR HEXA HS3ST3B1 DLG3 GSTM2 JARID2 ZNF439 ZBTB42 HES3 CBX7 FOXD4L3 TH
COMMD9 OMD PRM2 FGFR1 SP6 FLII ANPEP SFPQ RELB DEGS2 KMO UGP2 SSX7 UPF1 CSTF2 CCNL2 CBX2 B4GALNT2 NCAN DHFR2 PKN2 ASNS DALRD3 PBRM1 SLC44A2
APOBEC2 MYBL2 SMAD3 EIF2AK2 APP HOXA13 CENPU HDC GATB ME1 PANK1 MOV10L1 MED21 ADIRF THOC2 PCGF6 EXTL2 ZFP2 HIRA NHLH1 EBF1 ZNF479 TIPARP PTDSS1 ZNF778
ZNF708 XRCC4 B3GNT1 NME9 PITX3 CSGALNACT1 SMPDL3B PCGF5 H2AB1 ZBTB4 HNRNPL PABPN1 HARS2 B3GNT8 LGSN SF1 GATA3 BACH2 TKTL1 ATP5PO GPX4 POLR2B RAD23B ALKBH8 RNASEH2B
MAPK14 TSEN34 ZNF20 CAMTA1 NDNF CERS6 UTP20 DDX21 DPYSL2 HOXC13 TAF1 PIAS3 SMG7 PTCD2 CHD1 USP16 TEX12 RPL23A BOP1 PHRF1 RNASE11 HOXB2 RNASE4 ZBTB2 TAL1
SFMBT1 SMARCD2 HNRNPR MLLT3 CPSF4 NKX6-1 VSX2 NFIX NR2F6 ASL INTS11 PLPP3 GGTLC2 SLC7A2 NDST2 FIGLA ZNF467 PBX4 RUVBL2 CHKA RNASEH2C MSL3 DPYSL5 CPA3 ZC3H3
MTA2 ORMDL3 KCTD1 TFAP2B NOS3 KDM7A ABLIM2 SAT1 THRSP GPBP1 SALL2 MTERF3 ZSCAN20 ACP3 NAMPT HNRNPK ASAH1 MBD4 PSMC3 GSTM3 MYEF2 MEPCE GMEB2 ZNF317 CDC25C
PLB1 ZHX1 ZNF254 BCLAF1 PARN SIN3B UGCG ZNF527 SWAP70 BDP1 SOX11 MTO1 FOXD4L6 PGLS GATA5 CNOT11 ZNF710 GLIS1 BCAS3 TNP1 SULT2B1 PTMA PSAP PIPOX IL15
BCL9L SP7 HTR2B GLRX SETD7 RMI1 TADA2B ECE2 IGF1 ATXN3L GBX2 CUL4B RP2 VCP NSA2 NUPR1 SNRPC FBH1 YY1 NHP2 GFUS FOXC1 DDX6 NUP133 ACTL6A
EIF2AK1 ALAD RAD23A TRIM71 HMGB2 SEC63 FOXG1 TCEAL5 DHX9 UBE2T BCAS2 PPWD1 ACMSD HPSE GMPS ZNF470 GSTZ1 FZR1 ZNF442 ERI3 DBF4 FUS NBN NOC2L CERS4
GINS3 ZNF570 PADI4 PPIL3 MTAP EWSR1 ZNF324 ZNF180 DDX41 B3GAT1 RNF180 MED13L PABPC1 FOXI3 ZKSCAN5 EBF4 MBTD1 PCCB XPC CNP AGMAT RFXANK IDO1 YARS2 CECR2
CERS2 MYPOP ZNF614 RAD54B GLUD2 TAF3 ZNF445 RPUSD4 POLR1E RBBP5 PADI1 P2RX1 RYBP CYB5R4 KAT7 ZNF320 DDX20 PAPSS1 TGS1 PSMA3 UCN2 ZNF443 EIF4G1 MYT1L GDA
B3GNT2 BUD23 ZNF780B WDR83 NAXD BMAL1 TOP1MT CERS3 RPA4 ACTL6B SLC7A4 RPL38 AIFM1 LARP7 CCNK ENDOD1 HES5 UBE2A COMMD3 WDR55 ATOH8 ZNF705A ATP6V1A REC8 METTL4
RFX3 CNOT4 LRRFIP1 PRPF8 ABLIM3 ZNF692 UBA52 SMG6 ENPP4 ZNF57 DSCC1 GOT1 ZNF593 SUDS3 TAF10 ADCY1 ALOX12B RPS18 RIPPLY3 SLC17A3 CNOT1 RFK ZNF713 ZNF211 UNC13A
ZNF544 DTD1 PHF1 PSMB10 TFB2M SPI1 ATP6V0A4 WDR12 UXT METTL2B KLF2 ZNF248 PRKAG2 RPF1 DKC1 GPAT4 COMMD2 NPR2 MED23 NSD1 SIRT1 MESP2 SNCA HSPA8 POLR3A
HOXB5 POLR1H ATP5PD A3GALT2 ADAR ELOVL1 SLC22A11 ARRB2 WDR3 DNASE2B HOXA9 IRX3 RBMY1A1 YAP1 ELF4 SLC44A4 GATAD2A KLF13 SREBF1 ARG1 TRNP1 ZNF311 SLC6A3 ZSCAN25 NELFE
ZNF526 QRSL1 SCX FTO SNAI3 MTHFR FMO1 ZNF560 TSEN54 SNU13 OAS2 POLD1 SPIN1 ZNF287 TXK ZNF670 ZNF878 POLK SPACA3 SLC6A8 EFTUD2 PDE6A TPO PPARG TAAR1
DMRTB1 AK3 PAOX MDH1 GUCY2F PRM1 CTNS RAD51 BRCA2 NDST4 ENDOU SLTM PKD1 UST PDGFRB GTF2A2 PRPF4 BRD3 ADARB2 NFATC1 MSH6 TTLL5 ZBTB3 INTS8 ZFP37
FHL2 SREK1 NR2C2AP CDK8 UTP23 SLC7A8 SPHK1 CTNND2 ZIC3 TYW5 IMPDH1 LIMD1 MRTFB EGR1 RBM8A NOC4L GRHPR ZNF324B PGLYRP4 FOXL1 RFX8 BPNT1 ZBTB11 TEAD4 GIN1
DTD2 NAB1 NOTCH3 AGRN PLA2G3 TCEAL3 ZNF319 PITX1 NPPB OGN BCORL1 DRD4 ATP5PF PER1 SP5 SPIB RBM38 ZNF511 ERN1 TAF9B EIF2B2 QARS MTF1 N4BP2 TRH
TPH1 CELF3 RBM15B NAT14 ATP2B2 LSM1 PPP1R9B GATA4 ZNF383 ZNF771 MAMDC2 BTF3 ID3 TTC5 ZCCHC12 AHCYL2 POU1F1 HOXB9 ZFP14 SSBP3 HELQ GMPR2 BHLHE40 POLR2J ACE
DNASE1L3 KIF22 DDX56 PARP4 TFB1M SEM1 MED17 GMDS ELAC2 SPTA1 RNPS1 XAB2 XRCC5 BRMS1 ZNF341 ENTPD4 ZNF789 BHLHA15 PNPT1 ZNF510 ZMYM2 ONECUT2 SLC35B3 TARBP2 TMEM14C
PLA2G4E TRIM29 NR2F1 SS18L1 AZIN1 FAN1 CBX3 ZNF569 CDCA7L HINFP PTF1A WDR77 DHX15 RPS28 PPP4R2 SCAND3 UBE2W ETV2 HMGB3 CBFA2T3 HESX1 PDZD11 ZBTB17 RAD21 ZNF483
ARGFX ZBED6 MYRF LRPPRC CYP2C9 JMJD1C E2F2 ZZZ3 ZNF579 ESX1 CHST6 SYCP1 CTSA MACROD2 BECN1 ATP5F1D SDS ALDH6A1 HSF2BP XBP1 NFS1 OLIG1 BAX LYPLA1 HTR2C
PSMA4 NRIP2 HIVEP2 MSH4 SMAD6 PXDNL NCBP1 SKIC8 CACTIN PEPD KYNU HOXD4 MSX2 PA2G4 CHST15 ENY2 RPS27A KDM1A ZBTB5 TRIM33 ZNF768 TNFAIP1 POP7 EBF3 HEMK1
ATOH7 NUDT21 ZNF124 NEU2 RAMP2 CHAT APEX1 PAH NUP160 ARID5A C1D SLC5A7 RBM11 TCF20 DLG1 LRTOMT KMT2B ACADSB DDX39A MYB ATM RFX4 TEX11 ZNF648 DCAKD
MRGBP SLC35B2 PNN RBM5 SNRPD2 POLG RBFA ZNF516 ZNF684 PSMC6 UBE2B FOXD4 ACTR5 PANK4 ONECUT3 TCEA1 ZNF28 SULT1C2 TRIP4 HES1 IMPDH2 SCG5 ZXDC ZNF865 TCF15
CWC27 GGT7 EZH2 ZNF385A NUSAP1 POLR1A PATZ1 CHST2 NANOS2 CCDC85B USP49 ZNF30 ZNF84 PLRG1 PHAX NEXMIF SNAI2 SSX5 MED16 NUDT7 WRN UTP14C ZNF283 NFIA WAC
RNASE8 ALKBH1 GTF2IRD1 DUS3L INTS10 LIPC ZNF573 ZNF792 PGLYRP1 ERCC8 YBX2 TBX5 KDM2A NIT2 CPSF1 CMTR1 HMX2 ZFP36 TBL1XR1 MBD1 TXNIP HMG20A GCKR ZNF558 UBL5
LDHC RNGTT NUFIP1 TEAD3 ZNF557 AKR1C3 ZNF92 HYAL1 AGO2 EOMES SDC2 G6PD LEF1 MTERF2 ZBTB7A REXO4 PRKN KAT6B COX15 MED15 LCMT2 SLC44A3 ZNF16 PHF5A KLF10
NR4A1 NRL PNPLA6 COMT RFWD3 TOP2A KLF3 PSMD8 RPS6 POU5F1B DLST RFX2 NKX2-8 TP53I3 TPH2 WDR46 GCM2 PRKD1 RPL26 AKR1C4 MED24 SKIL ZNF507 DEK NFYC
ZNF652 RRP1B UBP1 CSNK2A2 CTCF RPS15 SLC7A6 UHRF1 CHAF1B GSTT1 NFKB1 ZNF555 EPRS1 FLAD1 GCFC2 KDM2B CHID1 ATP5IF1 ZMIZ1 TBX10 HERC2 SBNO2 ZNF227 SETDB1 VGLL4
ORC1 SUPT7L SNRPA1 RPL35A SAP30BP FIZ1 ARID2 MED26 ZBTB40 PDE4C ZFP64 KLF15 ZNF827 POLH RO60 APRT MME ZNF284 ZFP36L1 AK9 PRMT5 ZBTB21 ZNF280B DUXA ZPR1
PRIMPOL SLC25A15 IKZF2 HELLS VPS25 ACY1 JMJD6 PINX1 EXD3 TRMT1L ASMT ZNF436 GTF2A1 MRM3 PRDM1 FURIN TGIF2LX HLF NFKB2 POLE3 GSPT2 ELF5 ST6GALNAC6 OPLAH CERT1
ADCY6 CLOCK INTS3 CHAF1A ATP6V0A1 THOC3 CHDH AGO1 SCRT2 HDAC7 HAAO SIM1 MGST2 TRUB2 ERCC6 LMX1B TPP1 RRP9 NPR1 ZBTB25 RFX5 SOX17 DIMT1 PABPC4 ZNF266
TRMT9B ZNF584 NEU1 GLA EDC3 MNX1 ZFP28 NFYA RERE SMARCD3 HOXD3 CROT CAMTA2 ZNF292 TSN HMBS C5AR1 CDA SLC19A3 MXD4 MAFB ZBTB6 RPL31 ESRRA KRABD2
LMO2 ITGB1BP1 MTHFD2 ZNF236 RUNX2 BCL6 NR2F2 PDE8B CREB1 ZNF514 GNPNAT1 SPCS1 SFR1 WDR5 HDAC9 ZNF699 NAGS NUDT9 FN3K POU4F1 ERO1A MPG CREBRF PDGFB PPCS
PSAPL1 ZNF496 TXLNG MBOAT1 NR1I3 HMGCL ZNF749 EGFLAM A4GALT SOX2 QTRT1 HMX3 HES2 SPNS2 CD320 POM121 NCAPG2 NPPA PCSK1 ZNF461 RPLP2 PELP1 NSMCE2 MMAA GTF2H1
BCL11B HNRNPU CCNT2 ZNF836 APOBEC3H CHCHD3 PAF1 SP4 BMPR1A ZNF625 RPSA DDX11 DMRT2 NR2C2 EID2B ANG ZNF160 PXYLP1 TEP1 HOXC9 PAPOLB TCN1 PSMA8 DCAF1 POLR2F
GMPR CELF5 BABAM2 NEUROD6 LPIN3 ZNF229 TSNAX CEBPE ADRA2A CHCHD10 SUPT16H PPM1L PES1 DDX1 ZNF3 MTFMT P4HA1 BZW1 MED8 SIX1 SLC30A9 CCND1 SCAF1 ZNF740 RAD1
TARDBP PYCR3 CNOT3 SUZ12 SFTPB SLC44A1 ZNF568 SRSF7 ZGLP1 MACC1 STN1 WDR33 SLC11A2 PAX6 MYCBP TFE3 GTF2H5 ZNF10 EEPD1 PLA2G4A FANCE CDK5RAP1 CIB1 CPEB1 BPTF
SLC25A10 FSHB DDX3X TRMT11 SNAPC5 EAF2 RPS8 HS3ST1 HPDL PC HOXC5 PNMT SLC46A1 CLN6 ZNF654 RBMX ZNF214 PIR ZNF473 CIDEA GEN1 UROS IREB2 RPL18A ATG16L2
SMC6 BCKDHB ZNF33A AGXT RAN MIER1 ZNF343 TK2 GPC1 GALNT5 ZFAT TBL1X SLC25A25 PHF6 PSMA2 ZNF497 ZNF808 CTR9 PHF12 TSHZ2 AKAP8 ZNF563 ATG7 NOP10 CASC3
ALKBH5 FOXP1 ZBTB20 ADAT3 ZNF471 DBR1 HOXA2 UBE2V2 AARS1 ZMYND11 ZNF17 PLBD1 NPAS2 EYA3 OVOL3 USB1 RPS24 SOD1 PNP ZNF528 NOSIP HEXB DUX4L4 DTX1 GPX1
TJP2 ZNF451 ZNF184 THG1L ATG16L1 ZNF222 NHLH2 RNF8 MECP2 RCBTB1 TAF1A GBX1 FARSA MMS22L RNASE6 ZRANB2 ZFP82 RP9 DEDD GART ASXL2 AFF4 MED1 CYP1B1 BUD31
ADSL METTL16 ZBTB18 SNRPD3 NFE2L2 YLPM1 HACD2 MCM8 HDAC4 ZNF607 RPL5 PAX1 RBM23 NR1H4 UTF1 TCEANC KMT2E NYNRIN ZHX3 PRPF38A GATA1 OVOL1 ASRGL1 TOP1 EIF4A2
DYNLL1 PDE4D POLR3B RPP40 DLD RTCB ZNF99 VGLL2 DNTTIP1 EEF1A1 ZNF419 HLX IRF9 TAF13 CDX2 OLIG3 ADNP APBB1 GGCT FARSB ZNF165 DRD2 B3GNT7 MDFIC EAF1
ZNF580 GPD1 ZNF665 HES7 POLR2G PTGES3 YBEY SMC1A GSTA4 NELFB ZNF793 AK7 NFAT5 ATP5MGL ASZ1 ZNF384 PTOV1 REN RNF10 ADA UIMC1 ZXDB CEBPZ DPYD NPPC
UTP6 COL4A2 HARBI1 SNAPC3 SOX6 ALX1 ZNF575 DERA TK1 FUCA1 MAPDA MTREX ZSCAN30 ICE1 ZNF37A FOXC2 HOXC4 ZNF331 CREB3L4 CDK7 UBE2U GPBP1L1 TICRR TFAP2E MAPK1
NFIC ELK4 PRTFDC1 ZNF774 NOTCH1 CCDC59 GLYR1 CHST12 CHST5 ACER2 MRPS26 GINS2 ZBTB38 B3GAT2 UGGT1 RBPJ SCAF11 ZNF618 TCOF1 PBX2 ZNF679 VIRMA GATAD2B PYCR2 ESRRB
PDE7A ZNF280C H1-7 CNBP MAK GTF2E1 MXD1 SP8 SALL1 ZNF500 RCL1 BHLHA9 PDE10A RPS16 TRIT1 SF3A2 SDC4 SATB1 L3MBTL3 B3GNT3 IKZF1 RPS29 AKIRIN2 ARID4A ZNF280A
RXRA HNRNPA2B1 NUDT18 KHDRBS3 UTP3 ZFPM2 ARSF FCF1 ZNF630 MCM10 LSM2 ESS2 YBX3 ADRA1D NR1H3 CDC34 CHD6 GTF2H4 PRKG2 RPUSD1 POLR3K ZNF671 NOL9 CTC1 ZNF816
STAT3 MAGOHB ZNF433 HDAC3 ZC3H12C ZNF469 CDC6 ZNF70 CPQ TOP3A JMY HIC2 UBB PLSCR1 BRCA1 ENPP6 MLH1 MNDA PDE3B PRPF18 SARNP FOXD1 G3BP1 SLC28A2 CCNO
RFC2 CHERP PHB2 HMX1 DUS4L GTF2E2 ZNF736 GLI3 DDAH2 EEF1E1 ZNF791 UPF2 EED DMRT1 NEUROG3 NONO FOS SP9 SPHAR RPL36 LHX4 MRPL44 CCNE2 RBX1 NUP88
RAG1 CALCRL ZNF502 HIBCH MAP3K7 TXNRD1 EEF1D ZBTB8A PPOX APLP1 MT-ATP6 HPRT1 ZNF79 NUP43 GLRX2 LPCAT1 MRI1 RSF1 ENDOV PARP15 ARSH ZNF140 ZNF394 KCTD13 TPR
SNAPC4 KRR1 TCEA3 CTU1 ASAH2 GTF2IRD2B PRPF40A BARX2 RRP36 TAOK1 UPF3A FAAP20 TRIP11 NSUN2 ZBTB41 ATP6V1B1 MBD2 ENTPD5 EDRF1 TAF1C LMBRD1 P2RX7 GGTLC1 LSM6 BACE1
CASP8AP2 NOX1 ATP6V0A2 HSPD1 AGXT2 MGA TAF2 DCAF13 ZNF763 PTS SAP18 HHEX NUDT5 KYAT1 ZNF536 SLC25A16 DNPH1 RPS27L LHX2 ST18 ZNF454 RPEL1 FSTL3 CRCP NRF1
ZNF404 PAX7 ZFY GINS4 FOXR2 MCM7 HNF4A PCSK2 LZTS1 PPAT PPIE ZNF790 PSMD2 BRF1 ZFP92 ZNF581 FOXF1 ZNF275 LYG1 DPF1 BIRC5 TP53 HPD SETD1A GATM
RPL34 FIP1L1 ELP6 PTDSS2 PALB2 TSC22D1 PMS1 MMP7 PCYT1A IDUA ZFP1 ZNF585B ZSCAN23 MACROD1 OTC PHF13 RPS10 NPAT AGGF1 BTD MAF ZNF431 NR2E3 SRCAP GTF3C3
KLHL31 UGDH ZNF800 AHRR B4GALT3 FOXD2 POLR3H TCF4 EIF4E FAM170A PRPF6 OAZ1 DIO1 TGFB1I1 ADCY2 NOTCH4 NUDT16 NOS1 APEH VEZF1 WARS1 ZNF501 XRCC1 FANCF ZNF367
AEBP2 RHNO1 ZFP36L2 ZNF780A NSRP1 ZNF286B YEATS4 PCF11 SETD1B SPOCK3 SIX5 UBE2NL FMOD ZNF688 TMLHE JUND YAF2 CSPG4 ACOT7 ZNF449 FOXB2 U2AF2 UGT1A4 MSRA RASL11A
DHX36 PLA2G10 ZNF841 ORC3 PLAG1 CNOT10 SMC3 ZNF639 ART4 BRF2 ZNF441 MCIDAS TRIB3 SDC1 MED27 ZNF860 LPCAT4 SCML1 ATF1 LEO1 MCM3AP ACLY SNCAIP NACC2 EXO1
RUVBL1 CCNT1 HNF1B PCGF2 THOC1 USP21 ZNF141 MCM9 UCK1 NDUFA10 TDRD12 ATRX DROSHA ALDH1L1 DIDO1 FASN PGR VAPB ATP7A ZNF687 TWNK POLN BRPF1 CSGALNACT2 OARD1
PELO PPARGC1B ZSCAN16 SNW1 SNAPC2 UAP1 NEU3 CLN3 OVGP1 DIS3L SSBP1 KDM5C MNAT1 ZNF623 ST8SIA3 PERM1 ZNF490 NAT8B KAT5 RBM4 IDS METTL14 GGH KAT8 ATAD2
TCF7L1 RSRC1 BCOR RPP21 REXO1 TATDN2 GAD2 ZNF121 RBM17 SRSF4 PFAS ELF2 RBM26 QTRT2 ADCYAP1 HINT1 GSTA1 AKR1C2 PRDM16 LITAF LPCAT2 RING1 POLD3 SLC3A1 MTARC1
CORIN NR1D1 POLA1 PSMD14 RNASET2 LUC7L3 EME1 SPOCK2 ARID1B SART3 ZNF90 HMGN1 ZNF727 TAPBP NOTO PLD6 PAX8 ADCY4 FOXN4 ZNF772 ZFP30 HMOX2 RBPMS NCOR1 ZNF716
PRSS3 PHF11 MPP2 FOXO1 ZNF208 ADARB1 INTS12 CC2D1B HDAC11 FDXACB1 MEF2A BIRC2 ZNF786 PPP5C ZNF697 FTCD AMPD1 VAPA HAS2 GSTK1 CNOT7 UMPS POLR2C PSMD1 FTSJ3
ISG20L2 PPIG SLC26A1 TRA2B MPHOSPH10 E4F1 POT1 PSMC1 SMARCAD1 PSMD10 CHRNA4 MARF1 DENND4A MNT VOPP1 TCF19 BGN PRAME ZNF233 PRP4K TNIP2 ELP2 PKN1 CTSH AMPD2
GRHL2 POLI PAIP1 RPS11 RECQL4 SMPD1 KLF5 FAM120B SREBF2 GNS ZNF107 IDO2 NT5E SPIDR DPPA4 INTS2 SBDS HIPK2 ZNF582 GFPT2 GTF2F1 GTF3A NAXE DMTF1 PDE1B
MLLT1 ZIC1 HAS3 SMAD9 AAAS PRDM9 ARID5B PSMB6 PADI6 DGUOK TEFM HTRA2 ZNF488 PDE11A UROC1 ZNF195 BCHE MCTS1 MAT2B TFDP3 ZNF875 AK6 TAF9 AKNA SIRT4
NFE4 CSNK1D ZFC3H1 PRKAA1 TP63 VGLL1 IVNS1ABP NUP42 ABHD12 TCEAL1 LMO3 DFFB FOXP2 ZNF205 CEBPD CHST3 ST3GAL5 MCM5 CIC HNRNPA0 HIP1 LBX1 GSX1 STAB2 ZNF518B
GRHL3 SPTSSA CAVIN4 NOL3 MCM6 BHMT FOXB1 LOC81691 RPF2 ZBTB10 APOA5 ZNF440 CITED4 NOS2 LIN52 NTHL1 OSR1 AMN TLE4 CDK12 KCNQ1 ZNF302 DHX29 HLCS HOXB3
ZNF276 RPL9 ERF UPF3B SOX3 HIBADH SLC23A1 WDR48 HS3ST3A1 TXN A1CF BHLHE41 POLR3D ZFP69 EXD1 METTL15 XRCC3 SGPP1 SMARCA4 AANAT DDX24 PLA2G2F NUP153 ZNF512B POLQ
RTRAF ZNF491 SHMT2 URI1 KDM8 EIF2B1 TBP ATF7IP2 EMG1 NGF ZNF564 ACAT1 DHX33 ATP1B4 ZNF641 REPIN1 ZNF444 PRORP PTGER3 MSX1 KDSR PARP1 DCLRE1A PDXP ZNF776
MEI4 TRIP13 MSH3 TDRD1 MARS2 SLC23A2 SPDEF PGAP1 RFC4 POLR2D TAF5 LIN28B YBX1 ZNF620 TENT4A USF2 TCERG1 PHF19 DDI2 MIDEAS NKX2-2 SYNCRIP ZNF382 WDR36 ATXN7
ZKSCAN4 PTPN14 PLAGL1 UTP4 NPM3 PPIH ACER3 PRODH ASCC3 TFEC ZNF597 ZNF672 ZNF91 SF3B4 ZNF658 ZNF197 POLD2 NFXL1 NOBOX ZNF45 SESN2 SLC22A12 NFE2L3 ELP4 ZNF423
CLN5 GM2A SGMS2 RPAP1 ZNF674 FPGS NKX2-6 CASK TADA2A TADA1 JUNB CHP1 WASL MAZ DPF2 ATXN2 ZNF493 ADK ZNF33B SLC7A7 LTF ZNF226 ILF2 SRA1 ZBTB45
HSP90AA1 AEN SSB NFE2 ZNF646 DNASE1L1 PTGIS TBX6 CTCFL GATA6 ZNF77 ESF1 BCKDK POLR1D GPD1L MYOG DPAGT1 RPLP1 ZNF316 OSGEP POLM MAT2A MTPN CBR4 C1QBP
SEH1L NADSYN1 EXOSC10 CSRNP1 FLI1 GALT SCAI MAMSTR HPX ZNF202 TRMT2B GEMIN5 MAD2L2 SLX4 ZNF155 PDE2A SNRPD1 MAF1 HNRNPUL1 SMS CINP NARS1 BLM BTBD9 NSMCE3
ZNF75D HIPK3 SMARCA5 INIP ITIH5 RB1 MAML2 NDST3 COMMD7 ZNF235 TRIM27 CNDP2 MIER3 PSMD13 PSMA7 HYAL3 SPOCD1 HOMEZ CLP1 IWS1 TLR2 ABCC1 DCP1B ANK1 SOX21
CSAD CDC40 ENOPH1 SRRM1 KDM3A STAT5A RECQL GAL3ST3 DHX40 FOXD4L5 CCNL1 NADK2 ZNF543 SP100 ZNF24 FANCG ZNF18 ING2 TRA2A CREBBP PLA2G2D TSPYL2 POLR2I FOXN3 RPL21
BRIP1 TCFL5 GSK3B CBX8 ZNF22 PUS7 NPM1 DNMT3L TCP10L POU5F2 SUMF1 ZNF777 BPNT2 MYSM1 TGFB2 TSEN15 LHX8 MEOX2 FOLH1 ZNF225 NUP37 TFAP2D ZNF677 CTNNBL1 NUP35
ALDH5A1 ZBTB37 SETD2 PLA2G2E POU2F2 CUX2 ZNF624 POR DHX16 DR1 FOLR1 POU5F1 NFATC4 RRM2B SPRTN STAT1 ZNF600 ACACA RAD50 SAFB2 SURF1 NEUROD4 BARX1 DDIT3 MBNL3
NR2C1 HGSNAT SLC6A14 POLR2H MYOCD LPXN NEUROG2 EMSY

Link: http://amigo.geneontology.org/amigo/term/GO:0006807
